# hypermanganesemia with dystonia 1

Organism: Xenopus laevis
Source: Alliance of Genome Resources disease annotations
Evidence codes: IEA electronic annotation

A hypermanganesemia with dystonia that is characterized by increased serum manganese, motor neurodegeneration with extrapyramidal features, polycythemia, and hepatic dysfunction and has material basis in homozygous mutation in the SLC30A10 gene on chromosome 1q41.

Associated genes (2):
- slc30a10.L (solute carrier family 30 member 10 L homeolog): implicated via orthology, IEA based on SLC30A10 (Hsa)
- slc30a10.S (solute carrier family 30 member 10 S homeolog): implicated via orthology, IEA based on SLC30A10 (Hsa)

Identifier: DOID:0080536
Synonyms: dystonia-parkinsonism, hypermanganesemia, polycythemia, and chronic liver disease; Hepatic Cirrhosis, Dystonia, Polycythaemia, and Hypermanganesaemia; Hepatic Cirrhosis, Dystonia, Polycythemia, and Hypermanganesemia; HMDPC; HMNDYT1; Hypermanganesemia with Dystonia, Polycythemia and Cirrhosis
Parent terms: is a hypermanganesemia with dystonia; is a liver cirrhosis; is a polycythemia
